Organism: Homo sapiens
Source: Gene Ontology annotations
Aspect: biological process
Evidence codes: IEA electronic annotation; ISS sequence or structural similarity

Genes annotated directly (1):
- WNK4 (WNK lysine deficient protein kinase 4): involved in, ISS; IEA

Further genes annotated to more specific terms (12):
CLCNKB EDN1 EDNRA EDNRB KCNQ1 KLHL3 MAGED2 OXSR1 SGK1 SLC12A3 STK39 WNK3

GO term: renal sodium ion transport
The directed movement of sodium ions (Na+) by the renal system.
Identifier: GO:0003096
Parent terms: is a renal system process; is a sodium ion transport
Child terms with annotated genes: renal sodium ion absorption (13)
